Relations of Homo sapiens ADAM30 in curated interaction databases, through Pathway Commons

ADAM30 interacts with ADAM10 (BioGRID) [PMID 33961781]; ADAMTS2 (IntAct/BioGRID) [PMID 28514442, 33961781]; CANX (IntAct/BioGRID) [PMID 28514442, 33961781]; CLSTN3 (BioGRID) [PMID 33961781]; CTSD (IntAct) [PMID 27333034]; DGCR2 (BioGRID) [PMID 33961781]; DNAJC16 (BioGRID) [PMID 33961781]; EXT2 (BioGRID) [PMID 33961781]; FOXF2 (IntAct/BioGRID) [PMID 28514442, 33961781]; FRAS1 (BioGRID) [PMID 33961781]; GLT8D1 (BioGRID) [PMID 33961781]; HLA-A (BioGRID) [PMID 33961781]; HLA-C (BioGRID) [PMID 33961781]; HLA-F (BioGRID) [PMID 33961781]; HNRNPC (IntAct/BioGRID) [PMID 30021884]; IL17RA (BioGRID) [PMID 33961781]; ITGB4 (BioGRID) [PMID 33961781]; ITGB5 (BioGRID) [PMID 33961781]; JAG2 (BioGRID) [PMID 33961781]; LAMB3 (BioGRID) [PMID 33961781]; LCLAT1 (IntAct/BioGRID) [PMID 28514442]; LDLR (BioGRID) [PMID 33961781]; LRP5 (BioGRID) [PMID 33961781]; LRP6 (BioGRID) [PMID 33961781]; MBTPS2 (BioGRID) [PMID 33961781].
ADAM30 interacts with MIA3 (BioGRID) [PMID 33961781]; MR1 (BioGRID) [PMID 33961781]; MTF2 (IntAct/BioGRID) [PMID 28514442]; MUSK (IntAct/BioGRID) [PMID 28514442, 33961781]; NR3C1 (BioGRID) [PMID 31182584]; P4HTM (BioGRID) [PMID 33961781]; PBXIP1 (BioGRID) [PMID 33961781]; PLXNA2 (IntAct/BioGRID) [PMID 28514442]; PON2 (BioGRID) [PMID 33961781]; PRF1 (BioGRID) [PMID 33961781]; ROR2 (BioGRID) [PMID 33961781]; SCARA3 (BioGRID) [PMID 33961781]; SCNN1A (BioGRID) [PMID 33961781]; SEC11A (BioGRID) [PMID 33961781]; SEC11C (IntAct/BioGRID) [PMID 28514442, 33961781]; SEMA6A (IntAct/BioGRID) [PMID 28514442]; SGCB (BioGRID) [PMID 33961781]; SLC39A6 (BioGRID) [PMID 33961781]; SPCS1 (BioGRID) [PMID 33961781]; SPCS2 (IntAct/BioGRID) [PMID 28514442, 33961781]; ST14 (BioGRID) [PMID 33961781]; STIM1 (BioGRID) [PMID 33961781]; SUN2 (BioGRID) [PMID 33961781]; SUSD2 (BioGRID) [PMID 33961781]; TMEM131 (BioGRID) [PMID 33961781].
ADAM30 interacts with TMT1B (IntAct/BioGRID) [PMID 28514442, 33961781]; TOR4A (BioGRID) [PMID 33961781]; TTC13 (BioGRID) [PMID 33961781]; USP30 (IntAct/BioGRID) [PMID 28514442, 33961781].